MYBPC3 (Homo sapiens): relations recorded in curated interaction databases

MYBPC3 interacts with ACTB (IntAct) [PMID 21569246]; ACTC1 (IntAct) [PMID 21569246, 23980194]; BLNK (BioGRID) [PMID 21822214]; CAPN1 (BIND/BioGRID/HPRD) [PMID 12358155]; CCT7 (IntAct) [PMID 21569246]; CNN1 (IntAct) [PMID 21569246]; CUL1 (IntAct/BioGRID) [PMID 21145461]; CUL4A (BioGRID) [PMID 32235678]; FBXO32 (BioGRID) [PMID 19850579]; FLNC (IntAct) [PMID 21569246]; HSPB2 (IntAct/BioGRID) [PMID 26465331]; MYH7 (IntAct) [PMID 23980194, 30623132]; MYH9 (HPRD) [PMID 6448079]; MYZAP (IntAct) [PMID 21569246]; NCF1 (BioGRID/HPRD) [PMID 16052631]; PARD3 (IntAct) [PMID 21569246]; PDE4DIP (IntAct) [PMID 21569246]; SMURF2 (IntAct) [PMID 18157088]; SPATA20 (IntAct) [PMID 21569246]; SVIL (IntAct) [PMID 21569246]; TNNI3K (IntAct/BioGRID/HPRD) [PMID 12721663]; TRIM55 (BioGRID) [PMID 18157088]; TRIM63 (IntAct/BioGRID) [PMID 18157088, 19850579]; TTN (BioGRID/HPRD) [PMID 8631348].